Phenotype: chromosome organization
Species: Danio rerio
Database: ZFIN single-gene phenotypes, by affected structure or process
Description: A process that is carried out at the cellular level that results in the assembly, arrangement of constituent parts, or disassembly of chromosomes, structures composed of a very long molecule of DNA and associated proteins that carries hereditary information. This term covers covalent modifications at the molecular level as well as spatial relationships among the major components of a chromosome.
Identifier: GO:0051276
Synonyms: chromosome organisation; DNA condensation
Parent terms: is a organelle organization
Child terms with annotated genes: sister chromatid segregation (9); sister chromatid cohesion (5); chromosome condensation (3); telomere organization (1); maintenance of DNA repeat elements (2); chromosome organization involved in meiotic cell cycle (3); synaptonemal complex organization (1)
Aspect: biological process

Genes whose perturbation gives this phenotype (1):
- esco2 (establishment of sister chromatid cohesion N-acetyltransferase 2): (decreased process quality) esco2<hi2865Tg/hi2865Tg> ZDB-PUB-150606-7

Further genes annotated to more specific terms (18):
aurka, birc5b, cenpt, clint1a, dync1li2, ewsr1a, mlh1, msh2, msh6, ncapg, pdcd2, plk1, rad21a, smc3, spo11, stil, tert, tiprl
